Organism: Sus scrofa
Source: Gene Ontology annotations
Aspect: cellular component
Evidence codes: IEA electronic annotation

Genes annotated directly (3):
- CALCRL: part of, IEA
- RAMP3: part of, IEA
- RAMP2: part of, IEA

GO term: adrenomedullin receptor complex
A transmembrane, G protein-coupled signaling receptor complex which is capable of adrenomedullin receptor activity.
Identifier: GO:1903143
Parent terms: is a G protein-coupled receptor dimeric complex; is a calcitonin family receptor complex
